Relations of Homo sapiens KIF28P in curated interaction databases, through Pathway Commons

KIF28P interacts with TEX10 (IntAct) [PMID 30021884].